UBE2I
Homo sapiens, miEAA, miRTarBase mature

microRNAs (17):
- hsa-let-7b-5p
- hsa-miR-1-3p
- hsa-miR-188-5p
- hsa-miR-195-3p
- hsa-miR-200c-3p
- hsa-miR-214-3p
- hsa-miR-30c-5p
- hsa-miR-30e-5p
- hsa-miR-324-5p
- hsa-miR-361-3p
- hsa-miR-4426
- hsa-miR-4647
- hsa-miR-4662b
- hsa-miR-4707-3p
- hsa-miR-652-3p
- hsa-miR-6789-3p
- hsa-miR-7108-3p
